Relations of Homo sapiens DHFR in curated interaction databases, through Pathway Commons

DHFR interacts with ABCF3 (BioGRID) [PMID 33961781]; ACTR3 (BioGRID) [PMID 35831314]; ACY1 (BioGRID) [PMID 35831314]; AIFM1 (IntAct/BioGRID) [PMID 29568061]; AMFR (BioGRID) [PMID 24810856]; AR (BioGRID) [PMID 32814769]; ARAP3 (BioGRID) [PMID 33961781]; ARHGEF5 (BioGRID) [PMID 33961781]; ASGR1 (HPRD) [PMID 1935897]; BANP (BioGRID) [PMID 33961781]; BTLA (BioGRID) [PMID 33961781]; CASP9 (IntAct) [PMID 25519916]; CCNF (BioGRID) [PMID 33729478]; CCT8L2 (BioGRID) [PMID 33961781]; CCZ1 (BioGRID) [PMID 33961781]; CCZ1B (BioGRID) [PMID 33961781]; CDC37 (BioGRID) [PMID 16611982]; CDC42 (BioGRID) [PMID 31478661]; CELSR2 (BioGRID) [PMID 33961781]; CFTR (IntAct) [PMID 36012204]; CHTF18 (BioGRID) [PMID 33961781]; CLEC16A (BioGRID) [PMID 36538041]; DHFR2 (BioGRID) [PMID 33961781]; DIABLO (BioGRID) [PMID 32877691]; DNAI2 (BioGRID) [PMID 33961781].
DHFR interacts with DNMBP (BioGRID) [PMID 33961781]; DPF2 (BioGRID) [PMID 28533407]; E2F1 (BIND) [PMID 12808131]; EDN3 (BioGRID) [PMID 33961781]; EEF1AKMT3 (BioGRID) [PMID 33961781]; EGFR (BioGRID) [PMID 28065597]; ELOVL1 (BioGRID) [PMID 35271311]; FANCA (BioGRID) [PMID 33961781]; FAS (BioGRID) [PMID 34917906]; FHIP2B (IntAct) [PMID 34882091]; FKBP1A (BioGRID/HPRD) [PMID 12812497]; FOXB1 (IntAct/BioGRID) [PMID 25609649]; FOXL1 (IntAct/BioGRID) [PMID 25609649]; GGH (BioGRID) [PMID 33961781]; GKAP1 (IntAct/BioGRID) [PMID 25416956]; GPAT2 (BioGRID) [PMID 33961781]; GSTM3 (BioGRID) [PMID 33961781]; HAUS4 (BioGRID) [PMID 33961781]; HAUS5 (BioGRID) [PMID 33961781]; HELZ (BioGRID) [PMID 33961781]; HNRNPCL2 (BioGRID) [PMID 33961781]; HNRNPH1 (BioGRID) [PMID 26760575]; HOOK2 (IntAct) [PMID 34882091]; HPS3 (BioGRID) [PMID 33961781]; HSCB (IntAct/BioGRID) [PMID 28380382].
DHFR interacts with HSPD1 (BioGRID/HPRD) [PMID 8559246, 8976559]; IFT140 (BioGRID) [PMID 33961781]; IL5RA (BioGRID) [PMID 33961781]; KCNE3 (BioGRID) [PMID 33961781]; KCTD14 (BioGRID) [PMID 33961781]; KIAA1671 (BioGRID) [PMID 33961781]; KLK15 (BioGRID) [PMID 33961781]; KNTC1 (BioGRID) [PMID 33961781]; KRAS (IntAct/BioGRID) [PMID 30194290]; LGI1 (BioGRID) [PMID 33961781]; MAN2C1 (BioGRID) [PMID 33961781]; MAP3K6 (BioGRID) [PMID 33961781]; MDM2 (BioGRID/HPRD) [PMID 18451149]; MDM4 (HPRD) [PMID 18451149]; MTBP (HPRD) [PMID 18451149]; MTR (BioGRID) [PMID 33961781]; MYO3B (BioGRID) [PMID 33961781]; N4BP2L2 (BioGRID) [PMID 33961781]; NAB2 (BioGRID) [PMID 33961781]; NLRP2 (BioGRID) [PMID 33961781]; NPAS1 (BioGRID) [PMID 33961781]; NR2C2 (BioGRID) [PMID 30463901]; NRAS (IntAct/BioGRID) [PMID 30194290]; ONECUT1 (BIND) [PMID 14988562]; OPTN (BioGRID) [PMID 31723608].
DHFR interacts with OXSR1 (BioGRID) [PMID 33961781]; PEX1 (BioGRID) [PMID 33961781]; PI15 (BioGRID) [PMID 33961781]; PIGH (BioGRID) [PMID 33961781]; PLA2G6 (BioGRID) [PMID 33961781]; PLEKHG4 (BioGRID) [PMID 33961781]; PPIP5K1 (BioGRID) [PMID 33961781]; PRKN (BioGRID) [PMID 35256949]; PSG11 (BioGRID) [PMID 33961781]; PSMD10 (HPRD) [PMID 18451149]; RAD17 (BioGRID) [PMID 33961781]; RAD50 (BioGRID) [PMID 33961781]; RB1 (HPRD) [PMID 18451149]; RBCK1 (IntAct/BioGRID) [PMID 30561431]; RFXANK (BioGRID) [PMID 33961781]; RGL3 (BioGRID) [PMID 33961781]; RGPD5 (BioGRID) [PMID 33961781]; RGPD6 (BioGRID) [PMID 33961781]; RHOBTB2 (BioGRID) [PMID 31871319]; RHOF (BioGRID) [PMID 31871319]; RHOH (BioGRID) [PMID 31871319]; RHOU (BioGRID) [PMID 31871319]; RIPK1 (BioGRID) [PMID 33961781]; RND2 (BioGRID) [PMID 31871319]; RNF123 (BioGRID) [PMID 33961781].
DHFR interacts with RNF4 (BioGRID) [PMID 29180619]; RPS6KA4 (BioGRID) [PMID 33961781]; SAP18 (BioGRID) [PMID 33961781]; SAR1B (BioGRID) [PMID 35271311]; SBF2 (BioGRID) [PMID 33961781]; SFN (BioGRID) [PMID 33961781]; SHARPIN (IntAct/BioGRID) [PMID 30561431]; SHKBP1 (BioGRID) [PMID 33961781]; SIRT6 (BioGRID) [PMID 33961781]; SLC25A12 (BioGRID) [PMID 32877691]; SPG11 (BioGRID) [PMID 33961781]; TACO1 (BioGRID) [PMID 35831314]; TAF1 (BIND) [PMID 12808131]; TBC1D2B (BioGRID) [PMID 33961781]; TBC1D32 (BioGRID) [PMID 32060556]; TBC1D9B (BioGRID) [PMID 33961781]; THBS1 (BioGRID/HPRD) [PMID 10749676, 33961781]; TIPARP (BioGRID) [PMID 35439318]; TNIP2 (IntAct/BioGRID) [PMID 30561431]; TNS4 (BioGRID) [PMID 33961781]; TOMM20 (HPRD) [PMID 9119086]; TP53 (BioGRID/HPRD) [PMID 18451149]; TRAF2 (IntAct/BioGRID) [PMID 30561431]; TRIM25 (BioGRID) [PMID 29117863]; TRIM65 (BioGRID) [PMID 33961781].
DHFR interacts with TUBA1A (BioGRID) [PMID 33961781]; TUBB8 (BioGRID) [PMID 33961781]; UBC (BioGRID) [PMID 16196087]; UBXN6 (BioGRID) [PMID 33961781]; VCPIP1 (BioGRID) [PMID 33961781]; VPS18 (BioGRID) [PMID 33961781]; ZNHIT2 (BioGRID) [PMID 33961781]; ZRANB1 (BioGRID) [PMID 35944360].